# positive regulation of cardiac muscle fiber development

Organism: Macaca mulatta
Source: Gene Ontology annotations
Aspect: biological process
Evidence codes: IEA electronic annotation

Any process that activates, maintains or increases the frequency, rate or extent of cardiac muscle fiber development.

Genes annotated directly (1):
- BMP4 (bone morphogenetic protein 4): involved in, IEA

Identifier: GO:0055020
Synonyms: positive regulation of cardiac muscle fibre development; positive regulation of heart muscle fiber development; up regulation of cardiac muscle fiber development; up-regulation of cardiac muscle fiber development; upregulation of cardiac muscle fiber development
Parent terms: is a positive regulation of cell development; is a regulation of cardiac muscle fiber development; is a positive regulation of cardiac muscle cell differentiation
Regulates: positively regulates cardiac muscle cell development
